Organism: Mus musculus
Source: Gene Ontology annotations
Aspect: molecular function
Evidence codes: IBA biological aspect of ancestor; IDA direct assay; IEA electronic annotation; IMP mutant phenotype; ISO sequence orthology; ISS sequence or structural similarity

Genes annotated directly (7):
- Ppip5k1 (diphosphoinositol pentakisphosphate kinase 1): enables, ISS; IBA; ISO; IEA; 1 more
- Ip6k3: enables, IBA; IEA; ISO
- Ip6k2: enables, IMP (part of inositol phosphate biosynthetic process) PMID:24657168; IBA; ISO
- Itpkc (inositol 1,4,5-trisphosphate 3-kinase C): enables, IBA
- Ip6k1: enables, IBA; IEA; ISO
- Itpka (inositol 1,4,5-trisphosphate 3-kinase A): enables, IBA
- Ppip5k2 (diphosphoinositol pentakisphosphate kinase 2): enables, IDA PMID:17690096; IBA; IEA; ISO PMID:17690096

GO term: inositol hexakisphosphate kinase activity
Catalysis of the reaction: ATP + 1D-myo-inositol hexakisphosphate = ADP + diphospho-1D-myo-inositol-pentakisphosphate. The isomeric configuration of diphospho-1D-myo-inositol-pentakisphosphate (PP-IP5) is unknown.
Identifier: GO:0000828
Synonyms: IP6 kinase
Parent terms: is a phosphotransferase activity, phosphate group as acceptor; is a inositol phosphate kinase activity
Child terms with annotated genes: inositol hexakisphosphate 6-kinase activity (1); inositol hexakisphosphate 5-kinase activity (5); inositol hexakisphosphate 1-kinase activity (2)
